Passerina cyanea: curated Gene Ontology annotations
Source: UniProt-GOA
Evidence codes: ISS sequence or structural similarity

mitochondrial inner membrane (cellular component, GO:0005743)
- MT-CYB (Cytochrome b): located in, ISS

absorption of visible light (biological process, GO:0016038)
- SWS2 (G-protein coupled receptors family 1 profile domain-containing protein): involved in, ISS
